carboplatin
Homo sapiens, DSigDB

Evidence: ChEMBL activity

Targets (3):
- HSD17B10 (hydroxysteroid 17-beta dehydrogenase 10): Potency 25118.9 nM
- MAPT (microtubule associated protein tau): Potency 3162.3 nM; Potency 4466.8 nM
- KAT2A (lysine acetyltransferase 2A): Potency 19952.6 nM
